NCI-H2170
Homo sapiens, Enrichr library DepMap WG CRISPR Screens Broad CellLines 2019

Set type: genes whose CRISPR knockout reduces the fitness of a cancer cell line
Resource: https://depmap.org/

Genes (310):
NISCH, LSM10, PSME2, USP19, USE1, PRSS50, RHEB, ARMC6, SET, TWF1, NFE2L2, SLC4A5, MED27, MINDY2, POTEH, SLC25A37, MAD2L1BP, DDX39B, COL17A1, TADA2B, RABL2A, PARN, KRTAP19-3, DNAJA1, ERBB2,
YME1L1, SP1, TP53BP1, MZT2A, CEP152, BCL2L2, AAAS, OR4N5, BOLA2, NDUFAF1, FABP5, DPPA2, PIP5K1A, BRMS1L, FDX2, TSSK4, AP1G2, H2BC18, CUL7, HSP90AB1, SCRN2, ZNF506, SLC25A22, H2BC10, CIT,
KPNA6, SUCO, TIPRL, MYB, ABCG1, RAB10, CLK2, PSD4, DEXI, SNAP29, SLC39A10, CCNC, ARF6, EPSTI1, NDUFB3, LIN54, ANTXRL, STIP1, CEP135, PTTG1, PFDN4, RHOA, SETD1B, ATF5, NBPF15,
GRHL2, TIGD1, MED31, NPM3, KMT2D, FBXO11, FDX1, CCP110, SLC33A1, BCAN, TM7SF2, SYNCRIP, HNRNPA1, ZC3H11A, CEP55, LLPH, COIL, SAMD4A, OR5AU1, GOLGA6B, WDR86, ANKRD11, TAF6L, BRD8, MINDY1,
ZC3H3, DLST, CYB5R4, CDRT15P3, TSLIG1, OGFOD1, OGDH, ADCY3, STXBP3, WHAMM, H2BC15, DHX29, TAF12, NDUFS8, COX6A1, CEP97, NDRG2, H1-8, PTMA, ZNF133, OR6C6, MATK, MT2A, ABHD17A, PCNX3,
PDCD6IP, GLRX3, CHP1, PPP1R14B, PTP4A1, EAF1, RAC3, DNMT1, UQCC2, MYG1, OR2A1, NDUFB7, TLE3, SLC2A1, TEPSIN, UCHL5, PGM5, MLX, IREB2, ACTR3, MRPL24, FPGS, MCRS1, ASPM, GPAT2,
EAPP, SREK1, REC8, IGSF3, VTI1B, MGAT2, RAB18, CYFIP1, PIK3CA, CEP68, ZDHHC7, TMEM200B, CHTF18, LTB4R, GOLGA6L6, ZDHHC22, ABT1, PEX1, ATP6V0D1, EPC2, SLC4A7, COPS9, KIF18B, UBE2S, DMRTA2,
H2AC7, CS, ADSS2, AREL1, TUSC2, ADNP, SMUG1, PSAT1, FRG1, CNIH1, KLF5, NDUFAF2, TRIM37, EP300, DDX19B, NAA30, MAPRE1, UBE2C, GTF2I, ZFP36L2, MRPL37, DGCR6L, IFNLR1, XRCC1, CTAGE9,
RNF115, DVL3, ATP23, SLC1A5, MGAT1, RAB11A, POTEC, KIAA1143, PIGH, HNRNPA2B1, NUBPL, RNASE11, MZF1, MBD3L2, CWC25, COA5, CTDSPL2, TUBA3D, BRAT1, SPINT1, SERF2, CBLN1, PRP4K, NEK6, GART,
GABPB1, ASH2L, USP14, PRAMEF17, RFC1, MRPL51, DARS2, OR4N4, RFK, VPS39, ODAD1, TRNP1, HS6ST1, COXFA4, MIEN1, KIF20A, RASGRP1, EML2-AS1, UMPS, WBP1L, SPG21, SGCE, GALE, FAM161B, OR4N2,
EXOC2, ARHGAP5, H2AC14, DTD2, HERC2, TRIM49C, MTRNR2L1, STX4, SLX9, SNRPB2, RIPK3, BTF3, LIN52, NUP50, SPDYE1, KRT17, ARHGAP23, PPP1R3E, TMEM127, CNP, TNS2, PIAS1, NPIPB5, DPPA3, CAMLG,
LST1, OVOL2, ARHGAP11B, DPY30, PAICS, SGPP1, NPIPA5, DDN, COCH, CCDC78, RARRES2, AMD1, ST20, ACOT12, TBC1D28, SSB, MARCHF9, RBM4, TMEM167A, DNAJB12, FOXL2, SLC25A25, E2F3, NDUFS3, TVP23C,
LIMS1, OR8A1, LTB4R2, PUS1, NCOA4, MRPS28, HNRNPUL2, OXA1L, MEX3A, ELL3
